# histone H3R2 demethylase activity

Organism: Danio rerio
Source: Gene Ontology annotations
Aspect: molecular function
Evidence codes: ISS sequence or structural similarity

Catalysis of the removal of the methyl group from a modified arginine residue at position 2 of the histone H3 protein. This is a dioxygenase reaction that is dependent on Fe(II) and 2-oxoglutarate.

Genes annotated directly (1):
- jmjd6 (jumonji domain containing 6, arginine demethylase and lysine hydroxylase): enables, ISS

Identifier: GO:0033746
Synonyms: histone demethylase activity (H3-R2 specific); histone H3-methyl-arginine-2 demethylase activity; histone H3-R2 demethylase activity; histone H3R2me demethylase activity
Parent terms: is a 2-oxoglutarate-dependent dioxygenase activity; is a histone H3 demethylase activity
